Organism: Homo sapiens
Source: Enrichr library PheWeb 2019
Set type: genes mapped to variants associated with a trait
Resource: http://pheweb.sph.umich.edu/

Genes (22):
- DCC (DCC netrin 1 receptor)
- DLGAP1 (DLG associated protein 1)
- PXYLP1 (2-phosphoxylose phosphatase 1)
- NAV2 (neuron navigator 2)
- ADGRL3 (adhesion G protein-coupled receptor L3)
- CYP2F1 (cytochrome P450 family 2 subfamily F member 1)
- STK11IP (serine/threonine kinase 11 interacting protein)
- KDELR2 (KDEL endoplasmic reticulum protein retention receptor 2)
- TFEB (transcription factor EB)
- CRY1 (cryptochrome circadian regulator 1)
- ZBTB38 (zinc finger and BTB domain containing 38)
- PARD3B (par-3 family cell polarity regulator beta)
- TENM2 (teneurin transmembrane protein 2)
- COL4A3 (collagen type IV alpha 3 chain)
- AC011294.3
- TENM3 (teneurin transmembrane protein 3)
- SLC4A3 (solute carrier family 4 member 3)
- PTPRS (protein tyrosine phosphatase receptor type S)
- DAGLB (diacylglycerol lipase beta)
- SNX2 (sorting nexin 2)
- KDM4B (lysine demethylase 4B)
- NALF1 (NALCN channel auxiliary factor 1)

Set: Atrial flutter
